Organism: Homo sapiens
Source: Harmonizome dataset NURSA Protein Complexes
Set type: protein complex
Association: protein-protein complex associations by identification of protein in complex recovered using IP-MS
Measurement: protein complex by immuno-precipitation followed by mass spectrometry

Genes (33):
CCAR2, HSP90AB1, VIM, EIF4A3, PFKP, GTF2I, TUBB7P, FKBP15, FASN, CSE1L, RBBP7, TTK, HSPA8, CCT5, HSPA6, HSPA1B, LMNA, WRNIP1, DNM2, CLASP2, PARP1, GCN1, PCBP3, HSP90AA1, FLNA,
TARDBP, PCBP1, TUBA3E, TUBB2A, TUBB4B, C4B, XIAP, HSPA5

Gene list: BL1572 (ITCH)
